# Compound C (Dorsomorphin)

Organism: Homo sapiens
Source: DSigDB
Evidence: kinase inhibitor profiling, MRC panel

Targets (29):
- CDK2 (cyclin dependent kinase 2): 8.0% of control activity at 10.00uM
- CLK2 (CDC like kinase 2): 9.0% of control activity at 1.00uM; 1.0% of control activity at 10.00uM
- CSNK1D (casein kinase 1 delta): 14.0% of control activity at 1.00uM; 2.0% of control activity at 10.00uM
- CSNK2A1 (casein kinase 2 alpha 1): 8.0% of control activity at 10.00uM
- DYRK1A (dual specificity tyrosine phosphorylation regulated kinase 1A): 8.0% of control activity at 1.00uM; 2.0% of control activity at 10.00uM
- DYRK2 (dual specificity tyrosine phosphorylation regulated kinase 2): 9.0% of control activity at 10.00uM
- DYRK3 (dual specificity tyrosine phosphorylation regulated kinase 3): 5.0% of control activity at 10.00uM
- EPHA4 (EPH receptor A4): 10.0% of control activity at 10.00uM
- EPHB1 (EPH receptor B1): 6.0% of control activity at 10.00uM
- EPHB2 (EPH receptor B2): 10.0% of control activity at 10.00uM
- EPHB3 (EPH receptor B3): 10.0% of control activity at 10.00uM
- EPHB4 (EPH receptor B4): 5.0% of control activity at 10.00uM
- FGFR1 (fibroblast growth factor receptor 1): 11.0% of control activity at 10.00uM
- FLT1 (fms related receptor tyrosine kinase 1): 15.0% of control activity at 10.00uM
- HIPK2 (homeodomain interacting protein kinase 2): 6.0% of control activity at 10.00uM
- IRAK4 (interleukin 1 receptor associated kinase 4): 11.0% of control activity at 10.00uM
- LCK (LCK proto-oncogene, Src family tyrosine kinase): 5.0% of control activity at 10.00uM
- MAP3K11 (mitogen-activated protein kinase kinase kinase 11): 7.0% of control activity at 10.00uM
- MAP3K7 (mitogen-activated protein kinase kinase kinase 7): 5.0% of control activity at 10.00uM
- MAP4K2 (mitogen-activated protein kinase kinase kinase kinase 2): 9.0% of control activity at 1.00uM; 5.0% of control activity at 10.00uM
- MAPK15 (mitogen-activated protein kinase 15): 8.0% of control activity at 1.00uM; 2.0% of control activity at 10.00uM
- MINK1 (misshapen like kinase 1): 4.0% of control activity at 10.00uM
- NTRK1 (neurotrophic receptor tyrosine kinase 1): 11.0% of control activity at 10.00uM
- PHKA2 (phosphorylase kinase regulatory subunit alpha 2): 15.0% of control activity at 1.00uM; 2.0% of control activity at 10.00uM
- PKN2 (protein kinase N2): 14.0% of control activity at 10.00uM
- RIPK2 (receptor interacting serine/threonine kinase 2): 9.0% of control activity at 1.00uM; 7.0% of control activity at 10.00uM
- RPS6KA5 (ribosomal protein S6 kinase A5): 15.0% of control activity at 10.00uM
- SRC (SRC proto-oncogene, non-receptor tyrosine kinase): 14.0% of control activity at 10.00uM
- YES1 (YES proto-oncogene 1, Src family tyrosine kinase): 8.0% of control activity at 10.00uM
